lysosomal lumen
Canis lupus familiaris, Gene Ontology annotations

The volume enclosed within the lysosomal membrane.

Identifier: GO:0043202
Parent terms: is a vacuolar lumen; part of lysosome
Aspect: cellular component
Evidence codes: IBA biological aspect of ancestor; IEA electronic annotation

Genes annotated directly (5):
- LGMN (legumain): is active in, IBA; IEA
- NAGLU (N-acetyl-alpha-glucosaminidase): is active in, IEA
- PLD3 (phospholipase D family member 3): is active in, IEA | located in, IEA
- RNASET2 (ribonuclease T2): is active in, IEA | located in, IEA
- SGSH (N-sulfoglucosamine sulfohydrolase): is active in, IEA

Genes annotated directly: located in, IEA (13):
- ACP2 (acid phosphatase 2, lysosomal)
- EPDR1 (ependymin related 1)
- FASLG (Fas ligand)
- GBA1 (glucosylceramidase beta 1)
- IDS (iduronate 2-sulfatase)
- IDUA (alpha-L-iduronidase)
- MAN2B1 (mannosidase alpha class 2B member 1)
- NEU1 (neuraminidase 1)
- NEU4 (neuraminidase 4)
- NSG1 (neuronal vesicle trafficking associated 1)
- PDGFRB (platelet derived growth factor receptor beta)
- SCARB2 (scavenger receptor class B member 2)
- SNRNP70 (small nuclear ribonucleoprotein U1 subunit 70)
